Chronic infantile diarrhea due to guanylate cyclase 2C overactivity ORPHA:314373
Homo sapiens, Enrichr library Orphanet Augmented 2021

Set type: genes associated with a disease
Resource: http://www.orphadata.org/

Genes (101):
ACE2, ADAMDEC1, ALDH1A1, ALDH2, ALOX5, AOC1, APOBEC1, BLNK, BNIP5, BTNL3, BTNL8, C1QA, C1QB, C3orf85, CA4, CASP5, CDH17, CDX1, CEACAM1, CEACAM3, CEACAM6, CEACAM7, CFTR, CLCA1, CLEC10A,
CLRN3, CYBB, CYP4F12, DEFA6, DSC2, EPS8L3, F13A1, FABP1, FAM3D, FBP1, FCGBP, FGL2, FOLR2, FPR3, GPA33, GUCA2A, GUCA2B, GUCY2C, HEPACAM2, HNMT, IGHA1, IGHA2, IGHG2, IGKC, IL1R2,
ITLN1, KCNE3, KCNQ1, KRT20, LGALS2, LGALS4, LYZ, MEP1A, MFSD6L, MGAM, MGAM2, MPEG1, MS4A4A, MUC17, MUC2, MYO1A, MYO7B, NHERF4, NSUN7, OLFM4, OXER1, P2RY13, PHGR1, PIP5K1B, PLBD1,
PLEKHG6, PPFIBP2, PPP1R14D, RBM47, RETNLB, RNF186, SERPINA1, SI, SIGLEC1, SLC13A2, SLC26A3, SLC5A1, SLC5A9, SLC7A7, ST14, TFF3, TLR8, TMEM176A, TMEM176B, TMEM238L, TMEM45B, TMIGD1, TRIM40, UGT1A10, VIL1,
VNN1
